congenital glutamine deficiency
Rattus norvegicus, Rat Genome Database disease ontology annotations

An amino acid metabolic disorder characterized by onset at birth of encephalopathy, lack of normal development, seizures, and hypotonia associated with variable brain abnormalities that has material basis in homozygous mutation in the GLUL gene on chromosome 1q25.3.

Identifier: DOID:0070544
Synonyms: CONGENITAL BRAIN DYSGENESIS DUE TO GLUTAMINE SYNTHETASE DEFICIENCY; GLND; Glutamine synthase deficiency, congenital systemic; Glutamine synthetase deficiency, congenital systemic
Parent terms: is a autosomal recessive disease; is a amino acid metabolic disorder
Evidence codes: ISO sequence orthology

Genes annotated directly (1):
- Glul (glutamate-ammonia ligase): ISO from OMIM; ISO from CTD PMID:16267323; ISO from ClinVar PMID:25741868
